transferase complex
Canis lupus familiaris, Gene Ontology annotations

A protein complex capable of catalyzing the transfer of a group, e.g. a methyl group, glycosyl group, acyl group, phosphorus-containing, or other groups, from one compound (generally regarded as the donor) to another compound (generally regarded as the acceptor).

Identifier: GO:1990234
Parent terms: is a catalytic complex
Child terms with annotated genes: ubiquitin ligase complex (290); EKC/KEOPS complex (9); glycosylphosphatidylinositol-N-acetylglucosaminyltransferase (GPI-GnT) complex (4); palmitoyltransferase complex (12); acetolactate synthase complex (1); CAAX-protein geranylgeranyltransferase complex (1); glycine cleavage complex (4); protein farnesyltransferase complex (1); Rab-protein geranylgeranyltransferase complex (5); oligosaccharyltransferase complex (20); protein N-acetylglucosaminyltransferase complex (1); ubiquitin conjugating enzyme complex (9); mannosyltransferase complex (6); 4-aminobutyrate transaminase complex (1); polyprenyl diphosphate synthase complex (3); Atg12-Atg5-Atg16 complex (6); methyltransferase complex (96); fatty acid beta-oxidation multienzyme complex (2); GPI-anchor transamidase complex (5); oxoglutarate dehydrogenase complex (9); methionine adenosyltransferase complex (2); transferase complex, transferring phosphorus-containing groups (272); SUMO ligase complex (5); 2-(3-amino-3-carboxypropyl)histidine synthase complex (1); ATP-dependent citrate lyase complex (1); branched-chain alpha-ketoacid dehydrogenase complex (3); oxoadipate dehydrogenase complex (3); acetyltransferase complex (99); sulfurtransferase complex (6); GTPBP3-MTO1 complex (1)
Aspect: cellular component
Further genes annotated only to more specific terms: 827
Evidence codes: IEA electronic annotation

Genes annotated directly: part of, IEA (8):
CDK5RAP3 ATG12 PDSS1 WDR77 ATG5 SEPSECS PDSS2 DDRGK1
